Hydrometra MP:0009709
Mus musculus, Enrichr library MGI Mammalian Phenotype Level 4 2024

Set type: genes associated with a phenotype
Resource: http://www.informatics.jax.org/

Genes (127):
- Aadac (arylacetamide deacetylase)
- Abhd11 (abhydrolase domain containing 11)
- Ace2 (angiotensin converting enzyme 2)
- Adgb (androglobin)
- Aimp1 (aminoacyl tRNA synthetase complex-interacting multifunctional protein 1)
- Alox15 (arachidonate 15-lipoxygenase)
- Angptl3 (angiopoietin-like 3)
- Ankfy1 (ankyrin repeat and FYVE domain containing 1)
- Antkmt (adenine nucleotide translocase lysine methyltransferase)
- Ap2s1 (adaptor-related protein complex 2, sigma 1 subunit)
- Apom (apolipoprotein M)
- B2m (beta-2 microglobulin)
- Bambi (BMP and activin membrane-bound inhibitor)
- Bpifb1 (BPI fold containing family B, member 1)
- Btbd7 (BTB domain containing 7)
- Cabcoco1 (ciliary associated calcium binding coiled-coil 1)
- Calb1 (calbindin 1)
- Camkv (CaM kinase-like vesicle-associated)
- Cd22 (CD22 antigen)
- Cdkn1c (cyclin dependent kinase inhibitor 1C)
- Cep83 (centrosomal protein 83)
- Chst2 (carbohydrate sulfotransferase 2)
- Chuk (conserved helix-loop-helix ubiquitous kinase)
- Clasp1 (CLIP associating protein 1)
- Clca1 (chloride channel accessory 1)
- Clec4a2 (C-type lectin domain family 4, member a2)
- Clps (colipase, pancreatic)
- Cnot3 (CCR4-NOT transcription complex, subunit 3)
- Col17a1 (collagen, type XVII, alpha 1)
- Cops7a (COP9 signalosome subunit 7A)
- Csf3r (colony stimulating factor 3 receptor)
- Cst6 (cystatin E/M)
- Cxcl12 (C-X-C motif chemokine ligand 12)
- Dact1 (dishevelled-binding antagonist of beta-catenin 1)
- Dnah6 (dynein, axonemal, heavy chain 6)
- Dnase1 (deoxyribonuclease I)
- Dnase1l2 (deoxyribonuclease 1-like 2)
- Dnm2 (dynamin 2)
- Drc2 (dynein regulatory complex subunit 2)
- Efna5 (ephrin A5)
- Emc6 (ER membrane protein complex subunit 6)
- Emx1 (empty spiracles homeobox 1)
- Enam (enamelin)
- Erf (Ets2 repressor factor)
- Evc2 (EvC ciliary complex subunit 2)
- Fam185a (family with sequence similarity 185, member A)
- Fcrla (Fc receptor-like A)
- Fjx1 (four jointed box 1)
- Flt3 (FMS-like tyrosine kinase 3)
- Foxn1 (forkhead box N1)
- Fzd5 (frizzled class receptor 5)
- Gjb4 (gap junction protein, beta 4)
- Gkn1 (gastrokine 1)
- Gm28042 (predicted gene, 28042)
- Gp1bb (glycoprotein Ib, beta polypeptide)
- Gpld1 (glycosylphosphatidylinositol specific phospholipase D1)
- Gpx4 (glutathione peroxidase 4)
- H1f0 (H1.0 linker histone)
- Igflr1 (IGF-like family receptor 1)
- Il20rb (interleukin 20 receptor beta)
- Islr (immunoglobulin superfamily containing leucine-rich repeat)
- Kbtbd11 (kelch repeat and BTB (POZ) domain containing 11)
- Kcnh8 (potassium voltage-gated channel, subfamily H (eag-related), member 8)
- Kcnn4 (potassium intermediate/small conductance calcium-activated channel, subfamily N, member 4)
- KIAA0825
- Kif13a (kinesin family member 13A)
- Kif6 (kinesin family member 6)
- Krt72 (keratin 72)
- Lamtor1 (late endosomal/lysosomal adaptor, MAPK and MTOR activator 1)
- Lingo2 (leucine rich repeat and Ig domain containing 2)
- Lpin2 (lipin 2)
- Lypd6 (LY6/PLAUR domain containing 6)
- Mctp1 (multiple C2 domains, transmembrane 1)
- Med1 (mediator complex subunit 1)
- Mfng (MFNG O-fucosylpeptide 3-beta-N-acetylglucosaminyltransferase)
- Mtpap (mitochondrial poly(A) polymerase)
- Mvk (mevalonate kinase)
- Naa38 (N(alpha)-acetyltransferase 38, NatC auxiliary subunit)
- Nacc1 (nucleus accumbens associated 1, BEN and BTB (POZ) domain containing)
- Ncoa5 (nuclear receptor coactivator 5)
- Ngdn (neuroguidin, EIF4E binding protein)
- Nnmt (nicotinamide N-methyltransferase)
- Nphp1 (nephronophthisis 1 (juvenile) homolog (human))
- Nsmce1 (NSE1 homolog, SMC5-SMC6 complex component)
- Or1e1 (olfactory receptor family 1 subfamily E member 1)
- Otol1 (otolin 1)
- Panx2 (pannexin 2)
- Parg (poly (ADP-ribose) glycohydrolase)
- Pde11a (phosphodiesterase 11A)
- Phf19 (PHD finger protein 19)
- Phtf1 (putative homeodomain transcription factor 1)
- Plcb4 (phospholipase C, beta 4)
- Podxl2 (podocalyxin-like 2)
- Prss21 (serine protease 21)
- Prss35 (serine protease 35)
- Ptpn14 (protein tyrosine phosphatase, non-receptor type 14)
- Ptprs (protein tyrosine phosphatase receptor type S)
- Pygo2 (pygopus 2)
- Rab32 (RAB32, member RAS oncogene family)
- Rab39b (RAB39B, member RAS oncogene family)
- Rbm22 (RNA binding motif protein 22)
- Reln (reelin)
- Rfx6 (regulatory factor X, 6)
- Ror1 (receptor tyrosine kinase-like orphan receptor 1)
- Rp9 (retinitis pigmentosa 9 (human))
- Rras2 (RAS oncogene related 2)
- Slc2a5 (solute carrier family 2 (facilitated glucose transporter), member 5)
- Slc51b (solute carrier family 51, beta subunit)
- Slit2 (slit guidance ligand 2)
- Sparcl1 (SPARC-like 1)
- Sybu (syntabulin (syntaxin-interacting))
- Taf8 (TATA-box binding protein associated factor 8)
- Tdo2 (tryptophan 2,3-dioxygenase)
- Tiparp (TCDD-inducible poly(ADP-ribose) polymerase)
- Tmem160 (transmembrane protein 160)
- Tmub2 (transmembrane and ubiquitin-like domain containing 2)
- Trappc2 (trafficking protein particle complex 2)
- Tulp4 (TUB like protein 4)
- Ufsp2 (UFM1-specific peptidase 2)
- Vwa2 (von Willebrand factor A domain containing 2)
- Wdr11 (WD repeat domain 11)
- Wnt11 (WNT family member 11)
- Zbed3 (zinc finger, BED type containing 3)
- Zbtb48 (zinc finger and BTB domain containing 48)
- Zc2hc1c (zinc finger, C2HC-type containing 1C)
- Zfp804a (zinc finger protein 804A)
- ZNF226
